Compounds and their targets, DGIdb
Organism: Homo sapiens
Each line gives the genes, then the name.

TRHR (agonist; ChEMBL, GuideToPharmacology) -> TALTIRELIN
TRHR (agonist; ChEMBL, TTD) -> THYROTROPIN-RELEASING HORMONE
TRHR (agonist; GuideToPharmacology) -> METRH
TRIM24 (GuideToPharmacology) -> DTRIM24
TRIM24 (inhibitor; GuideToPharmacology); BRPF1 (GuideToPharmacology) -> COMPOUND 34 [PMID: 25974391]
TRPA1 (DTC) -> ERUCIN
TRPA1 (DTC) -> 4-HYDROXYNONENAL
TRPA1 (DTC); TRPV1 (DTC) -> VOACANGINE
TRPA1 (DTC); TRPV1 (DTC) -> ISOPROPYL ISOTHIOCYANATE
TRPA1 (TTD) -> HX-100
TRPA1 (activator; GuideToPharmacology) -> MORPHANTHRIDINE
TRPA1 (activator; GuideToPharmacology) -> 1'-ACETOXYCHAVICOL ACETATE
TRPA1 (activator; GuideToPharmacology) -> BROMOACETONE
TRPA1 (activator; GuideToPharmacology) -> DIBUTYLPHTHALATE
TRPA1 (activator; GuideToPharmacology) -> THYMOL
TRPA1 (activator; GuideToPharmacology) -> PF-4840154
TRPA1 (activator; GuideToPharmacology) -> JT010
TRPA1 (activator; GuideToPharmacology) -> O3
TRPA1 (activator; GuideToPharmacology) -> ARTEPILLIN C
TRPA1 (activator; GuideToPharmacology) -> METHYLGLYOXAL
TRPA1 (activator; GuideToPharmacology) -> CHLOROBENZYLIDENE MALONONITRILE
TRPA1 (activator; GuideToPharmacology) -> METHYL ISOCYANATE
TRPA1 (activator; GuideToPharmacology) -> DIBENZOXAZEPINE
TRPA1 (activator; GuideToPharmacology) -> NITROOLEIC ACID
TRPA1 (activator; GuideToPharmacology) -> 1,6-HEXAMETHYLENE DIISOCYANATE
TRPA1 (activator; GuideToPharmacology) -> ASP7663
TRPA1 (activator; GuideToPharmacology) -> CHLOROPICRIN
TRPA1 (activator; GuideToPharmacology) -> BENZYL BROMIDE
TRPA1 (activator; GuideToPharmacology); IKBKB (TEND, TdgClinicalTrial) -> AURANOFIN
TRPA1 (activator; GuideToPharmacology); NFE2L2 (DTC); ALDH1A1 (DTC) -> ACROLEIN
TRPA1 (activator; GuideToPharmacology); TRPV1 (DTC) -> POLYGODIAL
TRPA1 (blocker, inhibitor; GuideToPharmacology) -> AP18
TRPA1 (blocker; GuideToPharmacology) -> A-967079
TRPA1 (blocker; GuideToPharmacology) -> GDC-0334
TRPA1 (blocker; GuideToPharmacology) -> AM-0902
TRPA1 (inhibitor; ChEMBL) -> GRC-17536
TRPA1 (inhibitor; ChEMBL) -> CB-189625
TRPA1 (inhibitor; ChEMBL); TRPV4 (inhibitor; ChEMBL) -> BUTAMBEN PICRATE
TRPA1 (inhibitor; GuideToPharmacology) -> GDC-6599
TRPA1 (inhibitor; GuideToPharmacology) -> TCS 5861528
